Organism: Caenorhabditis elegans
Source: WormEnrichr library GO Biological Process AutoRIF Predicted zscore
Set type: genes predicted for the term from their co-expression with genes already linked to it

Genes (200):
abts-3, acy-1, aex-3, apa-2, arcp-1, atgp-1, B0198.3, bam-2, bug-1, C02B10.3, C03H5.6, C11E4.6, C29H12.6, C34F6.10, camt-1, ccb-1, cdh-1, cdk-14, cdka-1, cest-19, cfi-1, che-12, che-3, ckr-2, cla-1,
clip-1, cmk-1, cpna-5, ctbp-1, daf-19, daf-5, ddr-2, dep-1, dgk-1, dgk-3, dgk-5, DH11.5, dip-2, dmsr-8, dnbp-1, dop-5, dyc-1, dyn-1, egl-10, egl-19, egl-2, egl-30, egl-8, exc-7, F10E7.9,
F25F8.1, F26F12.3, F28E10.1, F32B5.7, F33G12.6, F54E4.3, F54G2.1, fln-2, fmi-1, fmil-1, frm-3, frm-8, gar-2, gbb-1, gfrl-1, glc-3, gogo-1, gpa-7, gpb-1, gpcp-1, H10E21.5, H11E01.3, hda-4, hif-1, hlb-1,
hlh-30, ida-1, ilcr-1, inx-1, jac-1, jip-1, jnk-1, jph-1, K05F1.6, K09F5.6, kin-1, kin-2, kin-29, klc-2, klp-4, lad-2, ldb-1, lev-10, lgc-39, lim-9, lin-14, lin-2, lin-59, M02E1.1, madd-2,
madd-4, magi-1, mapk-15, marc-5, max-1, mfsd-6, mgl-3, mig-39, miz-1, mpz-1, nca-2, ncx-4, nep-11, nep-21, nhr-1, nlr-1, nrsn-1, nrx-1, olrn-1, pde-1, pde-4, pitp-1, plc-1, plx-2, prhg-1,
ptl-1, ptp-1, ptp-3, qui-1, rbf-1, rgs-6, rhgf-1, rig-1, rig-3, rimb-1, rpm-1, rpy-1, sad-1, seb-3, sem-4, shn-1, sipa-1, slo-1, sma-9, spc-1, spv-1, sup-37, syd-1, syg-1, syg-2,
T13H5.1, T28D6.4, T28D6.5, tag-180, tag-278, tax-6, tmc-1, tom-1, tpa-1, trk-1, trp-2, twk-2, twk-39, ubc-17, unc-1, unc-10, unc-103, unc-104, unc-13, unc-14, unc-16, unc-18, unc-2, unc-33, unc-36,
unc-41, unc-43, unc-44, unc-53, unc-64, unc-7, unc-70, unc-73, unc-79, unc-80, unc-9, W03G11.4, W05H12.1, wdfy-3, Y43F8C.3, Y47A7.2, Y54G2A.26, Y64G10A.7, Y73F8A.5, zag-1, zfh-2, zfp-1, ZK265.7, ZK287.1, zoo-1

Set: Rho protein signal transduction (GO:0007266)
